GOBP_PROTEIN_TARGETING_TO_VACUOLE_INVOLVED_IN_AUTOPHAGY
Homo sapiens, MSigDB 2026.2.Hs, GO biological process

protein targeting to vacuole involved in autophagy

Exact source: GO:0071211

Members (7):
IRGM, NBR1, LAMP2, CLU, HSPA8, SQSTM1, SMURF1
